# Vitamin B12 Metabolism

Organism: Homo sapiens
Source: miEAA, miRPathDB WikiPathways mature

microRNAs (11):
- hsa-miR-143-3p
- hsa-miR-146a-5p
- hsa-miR-199a-5p
- hsa-miR-223-3p
- hsa-miR-3064-3p
- hsa-miR-3655
- hsa-miR-4776-3p
- hsa-miR-5590-5p
- hsa-miR-7114-5p
- hsa-miR-8053
- hsa-miR-885-5p
